Organism: Homo sapiens
Source: Enrichr library DisGeNET
Set type: genes associated with a disease
Resource: https://www.disgenet.org

Genes (48):
- KIDINS220 (kinase D interacting substrate 220)
- CHMP1A (charged multivesicular body protein 1A)
- PDGFRA (platelet derived growth factor receptor alpha)
- CHD4 (chromodomain helicase DNA binding protein 4)
- GRIN2B (glutamate ionotropic receptor NMDA type subunit 2B)
- HARS1 (histidyl-tRNA synthetase 1)
- VAX2 (ventral anterior homeobox 2)
- DPYD (dihydropyrimidine dehydrogenase)
- SLC25A24 (solute carrier family 25 member 24)
- TCF4 (transcription factor 4)
- EMC1 (ER membrane protein complex subunit 1)
- ARID1B (AT-rich interaction domain 1B)
- WAC (WW domain containing adaptor with coiled-coil)
- TRIM37 (tripartite motif containing 37)
- EBF3 (EBF transcription factor 3)
- SMARCAL1 (SNF2 related chromatin remodeling annealing helicase 1)
- GPR143 (G protein-coupled receptor 143)
- MBD5 (methyl-CpG binding domain protein 5)
- TUB (TUB bipartite transcription factor)
- TYR (tyrosinase)
- COL9A2 (collagen type IX alpha 2 chain)
- AP3D1 (adaptor related protein complex 3 subunit delta 1)
- NIPBL (NIPBL cohesin loading factor)
- CLRN1 (clarin 1)
- KCNV2 (potassium voltage-gated channel modifier subfamily V member 2)
- MAG (myelin associated glycoprotein)
- PRMT7 (protein arginine methyltransferase 7)
- PCYT1A (phosphate cytidylyltransferase 1A, choline)
- H1-4 (H1.4 linker histone, cluster member)
- POGZ (pogo transposable element derived with ZNF domain)
- CEP78 (centrosomal protein 78)
- CC2D2A (coiled-coil and C2 domain containing 2A)
- ARCN1 (archain 1 coat protein complex I subunit delta)
- USP9X (ubiquitin specific peptidase 9 X-linked)
- MIR184 (microRNA 184)
- TEAD1 (TEA domain transcription factor 1)
- CLDN16 (claudin 16)
- COL11A1 (collagen type XI alpha 1 chain)
- COL9A1 (collagen type IX alpha 1 chain)
- VSX1 (visual system homeobox 1)
- SLC39A8 (solute carrier family 39 member 8)
- MT-TS2 (mitochondrially encoded tRNA serine 2 (AGU/C))
- SETD5 (SET domain containing 5)
- CACNA1F (calcium voltage-gated channel subunit alpha1 F)
- NFIX (nuclear factor I X)
- PIEZO2 (piezo type mechanosensitive ion channel component 2)
- ANKRD11 (ankyrin repeat domain 11)
- COL9A3 (collagen type IX alpha 3 chain)

Gene set: Astigmatism
